microRNA set: Rdh13
Species: Mus musculus
Database: miEAA, miRTarBase mature

microRNAs (12):
- mmu-miR-188-3p
- mmu-miR-3970
- mmu-miR-3089-5p
- mmu-miR-376c-3p
- mmu-miR-1930-5p
- mmu-miR-1195
- mmu-miR-3057-3p
- mmu-miR-26a-5p
- mmu-miR-15a-5p
- mmu-miR-3060-3p
- mmu-miR-345-5p
- mmu-miR-804
